Pollakisuria
Homo sapiens, Human Phenotype Ontology gene annotations

Increased frequency of urination.

Identifier: HP:0100515
Synonyms: Frequent urination
Parent terms: is a Functional abnormality of the bladder

Genes with this phenotype in their diseases (7):
- HOGA1 (4-hydroxy-2-oxoglutarate aldolase 1): Primary hyperoxaluria type 3 (ORPHA:93600, very frequent)
- FA2H (fatty acid 2-hydroxylase): Autosomal recessive spastic paraplegia type 35 (ORPHA:171629, occasional)
- BNC2 (basonuclin zinc finger protein 2): lower urinary tract obstruction, congenital (OMIM:618612, 2/10)
- FMR1 (fragile X messenger ribonucleoprotein 1): Fragile X-associated tremor/ataxia syndrome (ORPHA:93256, frequent)
- NBN (nibrin): Nijmegen breakage syndrome (ORPHA:647, frequent)
- ALDH18A1 (aldehyde dehydrogenase 18 family member A1): Autosomal recessive spastic paraplegia type 9B (ORPHA:447760, occasional); Autosomal dominant spastic paraplegia type 9A (ORPHA:447753, occasional)
- DYSF (dysferlin): Dysferlin-related limb-girdle muscular dystrophy R2 (ORPHA:268, very rare)
